# amyotrophic lateral sclerosis type 26

Organism: Xenopus tropicalis
Source: Alliance of Genome Resources disease annotations
Evidence codes: IEA electronic annotation

An amyotrophic lateral sclerosis that is characterized by adult onset of upper and low motor neuron disease causing bulbar dysfunction and limb weakness and that has material basis in heterozygous mutation in the TIA1 gene on chromosome 2p13.

Associated genes (1):
- tia1 (TIA1 cytotoxic granule-associated RNA binding protein): implicated via orthology, IEA based on TIA1 (Hsa)

Identifier: DOID:0081380
Synonyms: ALS26; amyotrophic lateral sclerosis 26; amyotrophic lateral sclerosis-26 with or without frontotemporal dementia
Parent terms: is a autosomal dominant disease; is a amyotrophic lateral sclerosis
